# GLIS3 (GLIS family zinc finger 3)

Organism: Homo sapiens
Source: ChEA3 tissue library, muscle
Content: genes co-expressed with the factor in samples of this tissue

Co-expressed genes (300):
IRAK3, NABP1, CASP4, GK, MAP3K8, TNFAIP3, NAMPT, OSMR, IL4R, RBMS1P1, THBS1, VMP1, CD44, MXD1, SPATA13, RP11-274J7.3, IL18R1, SLC39A14, PHLDB2, BCL2A1, SPATA20P1, IL1R1, TMEM165, RP11-925D8.3, MTCO2P5,
RP11-470B22.1, GPR84, RP1-179N16.3, MTND5P32, CLEC5A, MTCYBP23, CLEC4D, AQP9, CCNG1P1, PROK2, EIF4EP1, ADGRE1, MTND3P12, EOGT, CTD-2036J7.1, MTCO3P23, PTTG1P1, CDK17, SBNO2, TLR1, TGIF1, LITAF, LIPN, RP11-792A8.3, BEST1,
NFKB1, FDPSP3, AK3P5, MGAM, GCNT7, MCTP2, IL1RN, MTCO3P5, TNFSF8, ANKRD42, RP11-712L6.8, RASA2, MTND4P22, C5orf58, NCOA7, AC008984.7, ARID5B, RP1-261D10.1, MTND5P24, GCH1, CCDC71L, MTND4LP12, ADAMTS4, SUSD6, CTC-527H23.1,
PP2D1, SAMSN1, SLC41A2, PIM1, SGMS2, PLSCR2, ADAM8, ADGRG3, RP11-486B10.4, FPR2, SLAMF1, RP11-354B3.1, RP11-114M5.1, ABC7-481722F1.1, SLC9B2, SLED1, RNF149, NHS, CTC-312O10.2, CHD1, CEACAM3, RAB27A, ITGB8, ATP13A3, DOCK5,
ACOD1, APOBEC3A, FNDC3B, RP11-384A12.1, NLRP3, LCP2, OR7E162P, HRH1, CRISPLD2, FOSL2, RP11-473O4.1, SIGLEC5, RP11-117N2.2, RAP1B, BACH1, RUBCNL, MMP19, TLR2, MTND6P15, RAD17P2, SNTB2, KDSR, TREM1, ITGAX, MCL1,
S1PR3, IL18RAP, RP11-668G10.2, MTND6P11, NFKBIZ, CD55, NDEL1, RP1-130L23.1, RPS20P15, SAT1, AC079753.4, RP11-157L3.11, XPO6, AC138517.6, CD300E, OSCAR, TRAF3IP2, TTPAL, LILRB3, AGFG1, AC016549.1, RP11-3K24.3, RFX2, PLEK, JAK3,
RPS20P31, RPS12P24, ELL2, TLR6, IL33R, STEAP2, ABCA1, RNF175, SLC37A3, RUNX1, ENTPD7, PTGS2, RP11-74D7.1, GPR141, CPD, CDR2, TPRKBP2, BICC1, RP1-168P16.3, CR1, PTPRJ, DSE, TNFRSF10C, SLFN11, MPZL1,
MTND3P9, AHR, EDEM1, PLSCR4, NUMB, IL17RA, ARL5AP2, CBLB, SLC11A1, CSF2RB, ZBTB21, BLZF2P, RP11-420A21.1, CSF3R, SWAP70, ETV6, SLC30A7, TNC, ABL2, RP11-3K24.2, VNN2, IL6ST, RPL21P23, GNAQ, RP11-182I10.2,
KLF7, B4GALT1, SLA, DNAJC3, DYRK3, ZFC3H1, RP1-136J15.1, UGCG, GPR132, MTCYBP11, VNN3P, PLK3, DGKA, NCR3LG1, MAML2, FCF1P5, FAM169BP, CA13, RP11-676B18.2, HDC, C17orf107, SOCS3, EID3, OSM, QRFP,
ZC3H12A, AHI1, ERN1, PNMA2, IL7, FAM157A, GCNT1P3, PMM2, UAP1, IL1R2, USP12, LRRTM2, VNN1, KLHL5, RP1-229K20.9, ATF6, SLC33A1, SUMO2P8, FCAR, C1RL, FOXP1, STX12, BAZ1A, ALOX5, SDCBPP1,
EIF5A2, FAS, ALDH1L2, PCDHGB5, ELOVL5, DAB2, WTAP, TBC1D9, KLF6, BMAL2, LYST, PIK3R5, SEC24A, RAB8B, RBP5, CTTNBP2NL, SERPINB8, GEM, TMEM87B, CCL2, ZNF841, PTGIR, PIGA, SHOC1, TIFA,
ANGPTL3, RP11-753B7.2, CTD-3093B17.2, GPR137B, TNFSF14, SEC24D, AC005477.1, MLKL, NFIL3, SPOCK1, ISG20, RIPK1, RPS16P5, TMOD3, WDFY1, AC012513.4, SLC9D1, GSDME, AC006946.12, EVI5, PDE8A, GPR176, RP1-229K20.5, AMZ2P2, CCNH
